Organism: Caenorhabditis elegans
Source: WormEnrichr library GO Biological Process AutoRIF Predicted zscore
Set type: genes predicted for the term from their co-expression with genes already linked to it

Genes (200):
T07F8.4 spat-1 ifet-1 D2030.8 rif-1.1 mlh-1 icp-1 asd-1 emb-5 set-21 hsr-9 pcmd-1 attf-2 smrd-1 him-1 brc-1 F54D5.5 cfp-1 chk-1 phf-10 trcs-2 fcd-2 cyk-4 htz-1 sumv-1
mcm-6 cdt-2 pcn-1 tba-1 capg-1 hira-1 nyn-2 cdc-5L tam-1 nrd-1 cdl-1 lex-1 ced-9 wee-1.3 npp-18 hrpf-2 Y37E11AL.3 pola-1 npp-3 ska-1 pqn-59 pbrm-1 cya-1 mbtr-1 pri-1
dpff-1 ppm-1.D unc-59 B0205.1 dscc-1 sur-2 gln-6 T24D1.2 npp-5 clsp-1 dnsn-1 lin-37 F12F6.1 zyg-12 lin-35 smc-4 C02B10.4 sna-2 skp-1 mcm-4 zen-4 ubr-5 tbb-1 psf-3 ergo-1
npp-10 evl-18 apr-1 gon-4 rtfo-1 mei-1 F13A7.14 cdt-1 dpl-1 xpo-1 spt-16 cdk-1 rpb-3 mcm-7 hat-1 hcf-1 gsox-1 C08F8.3 rnr-1 dpy-28 gld-3 lsd-1 mre-11 ung-1 ran-1
sut-6 fzy-1 mcd-1 sgo-1 nasp-2 wdr-5.1 tim-1 hel-1 dsh-2 citk-1 pole-1 mcm-3 ctf-4 gfl-1 ndc-80 brf-1 sftb-1 rha-1 orc-1 swsn-4 npp-19 bub-3 orc-4 npp-8 ztf-8
hcp-1 swsn-6 wapl-1 prp-19 lin-65 smc-3 hcp-4 mcm-10 ccr-4 act-2 mrg-1 capg-2 mis-12 C50B6.3 snpc-4 ssup-72 F10E9.3 rpa-2 lin-54 sdc-1 rsp-6 cyb-1 dut-1 C50F2.2 kle-2
jhdm-1 sup-17 crn-1 scc-1 cfim-2 tres-1 W03C9.2 dnj-23 rcor-1 pold-1 citk-2 tost-1 zipt-2.4 sas-6 daf-18 rae-1 lin-53 sin-3 F40F8.11 mig-5 C49F5.6 ulp-2 mes-4 knl-1 isw-1
pig-1 efl-1 orc-5 ari-1.4 mip-2 plk-1 ccep-97 hcp-6 npp-21 eelo-1 wdr-5.3 let-418 swsn-7 ani-1 swsn-2.2 swsn-9 tba-2 ced-4 top-2 rfc-3 rad-51 vrk-1 mcm-2 T19H12.2 drsh-1

Gene list: chromosome condensation (GO:0030261)
